# CNS-5161

Organism: Homo sapiens
Source: Harmonizome dataset DGIdb Drug Targets 2026
Set type: drug
Association: protein-drug associations by data aggregation and curation
Measurement: association by data aggregation

Genes (7):
GRIN3B GRIN3A GRIN1 GRIN2D GRIN2C GRIN2A GRIN2B

Link: https://dgidb.org/results?searchType=drug&searchTerms=CNS-5161
